GO term: cyclin E2-CDK2 complex
Species: Bos taurus
Database: Gene Ontology annotations
Description: A protein complex consisting of cyclin E2 and cyclin-dependent kinase 2 (CDK2). Cyclins are characterized by periodicity in protein abundance throughout the cell cycle. Cyclin-dependent kinases represent a family of serine/threonine protein kinases that become active upon binding to a cyclin regulatory partner.
Identifier: GO:0097135
Parent terms: is a cyclin-dependent protein kinase holoenzyme complex
Aspect: cellular component
Evidence codes: IBA biological aspect of ancestor; IEA electronic annotation

Genes annotated directly (1):
- CCNE2 (cyclin E2): part of, IBA; IEA
